BORCS8-MEF2B (BORCS8-MEF2B readthrough)
Homo sapiens, ChEA3 tissue library, fibroblast

Content: genes co-expressed with the factor in samples of this tissue

Co-expressed genes (300):
RBM42, DOHH, MZT2B, CCDC124, UBALD1, LMF2, STUB1, GNB2, TP53I13, ALDOA, DRAP1, SLC75A1, PPP1CA, DXO, ADRM1, MAP1LC3B2, AC005943.2, CORO1B, TNFRSF12A, RP11-977G19.10, PTOV1, ARHGDIA, SLC52A2, CHMP1A, YIF1A,
NAPA, AC017083.2, TSPAN4, PRPF31, PPP4C, BAD, TRAPPC1, RP11-405F3.2, TMED9, MRPL4, ARL6IP4, RPS6KA4, XAB2, SCAF1, PRKCSH, SLC2A4RG, PLOD3, RAB1B, FXYD5, MVB12A, SART1, TSC22D4, ZYX, EEF1A1P9, NR1H2,
CLPP, PGAP3, KLF16, RPL27AP5, CDC42EP1, RAVER1, NME1-NME2, LMAN2, CLPTM1, EIF1P3, RABAC1, RP11-887P2.3, SCYL1, CLEC11A, TSSC4, SCAND1, ENDOG, PTMS, PPDPF, ACTBP2, CTC-429P9.4, GAPDHP14, CDC37, TRIP6, UBTD1,
AC002398.9, RP11-336N8.2, ACTG1P15, AC037459.4, MRPL12, ARHGEF1, CD99, STX5, CAPN1, MCRIP1, PFN1, ATAD3A, EIF3G, HSPB1, COX8A, ZFPL1, AP1S1, GIPC1, CIAO2B, HOMER3, PPIB, CTD-2008P7.5, EMD, AIP, TSPO,
SSNA1, HNRNPA1P6, ANAPC2, PDLIM7, ZBTB45, HGS, RP11-553P9.1, GAPDHP61, BANF1, FARSA, CDK9, CPTP, RPL7AP14, RELA, SLC25A5P4, TMED1, SLC25A38P1, CIZ1, RAB11B, PSMC1P12, RP11-972K6.1, SF3A2, COPE, HMG20B, GAPDHP69,
RP11-697E2.7, ATP1B3P1, CRAT, SF3B4, TRABD, MBOAT7, HLA-J, RPS15, TMUB1, RAD23A, KLC2, EIF4A1P10, FBXL6, G6PD, TWF2, RP11-101B14.1, MRPL38, GAPDHP1, ZNF865, RP11-567O18.1, LGALS1, TMC5, AC009299.5, TBL3, ACTG1P12,
ERGIC3, MRPS24, AC139143.2, SLX9, EVA1B, SCAMP3, HSF1, P3H3, DAPK3, SORBS3, RAB5C, ZDHHC8, GTF2IP14, RP11-677N16.1, JOSD2, TMEM115, KDELR1, FASTK, CYBA, IKBKG, UNC93B1, GPS1, AC090498.1, CTD-2550O8.7, RP11-420C9.1,
EXOC3, SGTA, ADISSP, NXPH4, EIF5A, HNRNPA1P26, ENTPD6, ARF5, GPAA1, FPGS, KIFC3, TOM1, DCTN3, AC091654.7, NDUFB7, TELO2, NHERF2, PCBP1, C1orf122, NAB2, NCAPGP2, LY6E, AC012314.1, AC012314.2, AC012314.3,
AC012314.4, AC012314.5, AC012314.6, TPRA1, TMEM256-PLSCR3, NPM1P24, PPIAP6, SLC39A13, RPSAP19, ZNF653, PPP6R1, CCDC85B, PRKACA, RP11-129B9.2, GFUS, RP11-343C2.11, DDX49, ZNF787, ANXA2P3, AP2S1, ARMCX6, INTS15, RXRB, YIPF3, RPL7AP25,
SDF4, RP11-340I6.5, YWHAZP5, RNF103-CHMP3, CCDC86, AUP1, CH17-12M21.1, PSMD3, RP11-106M7.4, C19orf53, MAD1L1, RBCK1, PSMC1P8, TUBAP4, ETHE1, TMEM240, RAB1C, TGFB1I1, SCARF2, RP11-408P14.1, PGLS, GPC1, GPR137, RP11-45M22.4, ZNF205,
RING1, ISOC2, MRPL23, P4HB, NUCB1, BAK1P1, PPP1R12C, SIRT6, SLX1A, CACTIN, PPP5C, ADAT3, RP11-196G11.1, U2AF2, MED16, EEF1A1P22, PLPPR2, FAU, MRPS34, FAM234A, EIF5AP4, MAP2K2, RPL3P7, RPS19BP1, RP1-228H13.2,
RPS12P24, SGSH, TAF6, NUS1P1, SFR1P1, SLC66A1, ARMC6, EIF4A1P2, STARD3, SLC25A6, PFKL, SHKBP1, EHD1, RPL18, TAX1BP3, AKT1S1, RHOC, PPP1R16A, EEFSEC, AP2M1, PRCC, CD151, EMP3, RNH1, AC009245.3
